Gene set: MP:0001916 intracerebral hemorrhage
Species: Mus musculus
Database: Enrichr library MGI Mammalian Phenotype 2017
Set type: genes associated with a phenotype

Genes (19):
Apaf1 Casp9 Col4a1 Commd9 E2f5 F3 Fbln1 Cycs Hsf2 Itgav Itgb8 Mapk7 Msi1 Plat Psen1 Rhbdf1 Usp18 Vkorc1 Ybx1
